# GATAD2B (GATA zinc finger domain containing 2B)

Organism: Homo sapiens
Source: ChEA3 tissue library, cervix
Content: genes co-expressed with the factor in samples of this tissue

Co-expressed genes (300):
LARP1, RPRD2, CREB3L2, TSPAN18, RP11-243J16.8, ARHGAP35, ABC13-47488600E17.1, HPR, CUX1, SCMH1, FSTL4, AC002400.1, POLHP1, TNPO3, CSTPP1, PP2D1, RP11-46A10.8, BAZ1B, DNM1, POGZ, RP11-20I20.1, REDIC1, SPDYE22P, KDM3B, RP11-46A10.6,
RP11-598P20.3, SF3A3P2, TSHZ2, RP11-47I22.4, NOP9, AADACL3, OSBPL10, PATE2, CTD-2017C7.3, CAMK1D, PACS1, RCVRN, WNK1, HIPK2, CAV3, RP1-136J15.1, RP11-212D19.5, RPL12P20, CTA-313A17.5, KRT17P7, QSER1, SPTLC3, PIP5K1A, TEX38, MRPL35P1,
ZNF29P, RP11-413N13.1, MT-ND5, AGGF1P8, AL596220.1, CTD-2010I16.1, SRRM2, FAM221B, RGP1, RP11-536C10.3, RP5-1073F15.1, AC012513.4, PTP4A1, INSRR, RP11-629O1.3, PEG10, WFDC12, RIMOC1, MARK3P3, CTA-313A17.2, TTC7A, TMED11P, ADARB1, COX7CP1, SPDYE21,
OCLM, RP11-9M16.3, RP11-81B10.2, CSNK2A2, RP11-49I11.2, FOXK1, AGO1, LA16C-431H6.6, NUTM1, AC083862.6, H2AZP4, INCENP, RP11-831F12.3, MINDY4, RP11-174N3.4, H2BC7, RPS20P33, GABRQ, RCC2, PHYKPL, C1orf146, RP13-685P2.7, NBPF2P, RP11-597M17.2, RP11-692M12.5,
CIMIP2B, TCEA1P4, AP000687.1, AC009060.1, ORC2, CHIAP2, CTC-493P15.2, EPB41, YPEL5P2, RP11-504G3.4, PRDX3P2, SNX18P7, RP11-927P21.12, RPL12P44, NUTM2F, CTD-2228K2.2, ATP1B1P1, RP11-548K12.12, AC079741.2, CYCSP11, AC013470.8, RP11-359B20.1, XPO7, GAB1, SLC9A5,
DYRK1A, COL25A1, CTAGE14P, RLIMP2, RP11-662B19.1, RP11-57B24.2, PTPN14, RP11-101O6.2, AC013399.3, COX6B1P5, ZNF415P1, RPS2P41, MED1, SH3GL1P1, RP11-715F3.1, MROH5, RP11-382D8.3, PRPS1P2, SLC36A1, BTF3L4P1, DHX33, SPDYE16, AC005351.1, BANF1P1, COBL,
RP11-427P5.3, FABP5P4, MTCYBP3, TCF20, SPDYE2, SMARCC1, PIGCP1, AC073333.1, IPO7, AC068491.3, ST8SIA3, RPL36AP48, GTF2IP9, AC127070.1, RP11-11N6.1, AC013410.1, DUX4, MAP2K4P1, ENPP7, AL138479.3, LRRC38, TTC23L, ARR3, HTT, SERBP1P4,
ARNT, RP11-927P21.6, IGKV1OR2-108, RP11-95J11.1, NCAPG2, PHB1P2, RP3-348I23.3, YBX1P7, COX5BP2, MTATP6P24, NUTM2HP, RP4-612C19.2, CCDC83, CTC-830E23.1, RP3-406A7.5, KATNAL2, TEAD1, RP11-109M19.4, RP5-903E17.2, PLEKHA2, OR7E117P, MTND4LP9, RP11-731C17.1, AC114812.9, AC006987.4,
USP48, STK33, AC013410.2, BRD4, MAP4, AIG1P1, FCF1P7, ANK1, LIG1, RP11-62J1.3, ATP5MFP6, RP11-460B17.1, RP3-407E4.3, RP4-809F4.1, COX7A2P1, AC016909.2, AC010132.11, MIPEPP1, ANO7, ZNF142, GTF3AP1, RP11-296E7.1, RP11-624D20.1, KIRREL1, HSFX2,
H1-1, PAICSP1, RP11-255A11.4, IKZF4, GABRB2, RP11-764I5.1, AC007312.3, MECR, ZSCAN5DP, H3P26, SNRPGP3, RP11-692E14.1, MYOCD, RP11-667M19.5, AC013286.1, FABP5P15, COX6CP10, RP11-17P16.2, RP11-478C1.8, SHMT1P1, ZC3H11D, TPM3P1, RP4-581O6.1, KAT6A, LRRC71,
RP11-302M6.4, SPDYE2B, ATP5MC1P6, GNB1, DPRXP3, GUCY2EP, HNRNPH1P1, BNIP3P42, SYNPO, RP11-356O22.4, RAC1P7, TOMM20, MYL6P2, NUCKS1, HDAC1P2, NLRP6, ZSWIM5P1, RP11-347C18.4, POM121, RP11-241J12.1, COQ10BP2, RP11-328C8.2, DADB-127H9.10, GATAD2A, RP11-410C4.2,
AC131056.6, SELENOV, DMRTC1, PHF5AP1, RBMS1P1, CIT, SEPTIN7P1, RAP1AP, RP11-95I19.2, DDI2, AC026248.1, RP11-167N24.3, GGT8P, CTD-3088G3.4, UBE2CP1, PATE4, RANP9, AC023271.1, MORF4L1P1, KRT86, MYBPH, B4GALT1, AMMECR1LP1, GATA1, RP11-457I16.4
